RNA-directed RNA polymerase activity
Sus scrofa, Gene Ontology annotations

Catalysis of the reaction: nucleoside triphosphate + RNA(n) = diphosphate + RNA(n+1); uses an RNA template, i.e. the catalysis of RNA-template-directed extension of the 3'-end of an RNA strand by one nucleotide at a time.

Identifier: GO:0003968
Synonyms: RdRP activity; RNA nucleotidyltransferase (RNA-directed) activity; RNA-dependent RNA polymerase activity; RNA-dependent RNA replicase activity; RNA-directed 5'-3' RNA polymerase activity
Parent terms: is a 5'-3' RNA polymerase activity
Aspect: molecular function
Evidence codes: IEA electronic annotation

Genes annotated directly (3):
- POLR2A (RNA polymerase II subunit A): enables, IEA
- POLR2B (RNA polymerase II subunit B): enables, IEA
- TERT (telomerase reverse transcriptase): enables, IEA
